Organism: Mus musculus
Source: DoRothEA, low-confidence levels D and E
Confidence scale: A (highest, curated) to E (lowest, predicted from motifs or co-expression)

Confidence E, positive mode of regulation (390):
Mindy1 Crtc1 Cirbp Wtip Dmpk Naglu Vps25 Zfp78 Zdhhc12 Uqcc5 Pi4kb Hspa5 Pomt1 Rab1a Ssr3 Sec24a Hexim2 Fam98c Trmt2a Lrrc47 Hyou1 Commd4 Ubox5 Bzw1 Mospd3
Obsl1 Zfp316 Trim39 Nudcd1 Ipmk Ech1 Siva1 Exoc3 Apom Ppa1 Hexim1 Sirt3 Tmed2 Tex264 Idh3b Tgfbr3l Aaas Chchd7 Galt Nlrx1 Atg4d Zfy2 Pigg Ubl7 Kif22
Csf1 C030006K11Rik Rab40c Gars1 Kat5 Slc25a42 Slc27a1 Dyrk1b Tcf25 Cfap410 Asb16 Vps52 Ndufa11 Ppp6r2 Tnpo1 Arvcf Ywhae Pex14 Nicn1 Sgf29 Rxrb Bcat2 Fam234a Zbtb45 Gtf2ird2
Kpna3 Ermard Chchd5 Tor2a Thap7 Klhdc8b Rpe Srpk1 Bend5 Sh2b1 Arxes2 Spryd4 Dnajb9 Snrnp35 Zfy1 Sptbn4 Pgap3 Prob1 Slc38a3 Armc5 Borcs8 Kdm8 Ivd Maf1 Coq10a
Ptcd1 Bola1 R3hcc1 Caprin1 Trappc2l Ctnnbip1 Taf13 Zfp444 Stk16 Fmc1 Ube2k Zc3h4 Mcrs1 Alkbh7 Ttc36 Trappc6a Klhl26 H1f7 Vps11 Arxes1 Mtpn Ckb Zfp523 Tbc1d17 Hyi
Pacsin3 Rpp25l Dpf2 Mblac1 Tab1 Ctf1 Csnk1a1 Pcyt2 Spg7 Nus1 Tpm4 Lypla1 Spag7 Abhd11 Rilp Zfp770 Kif2a Ddx21 Ermardl2 Surf1 Srpk3 Akt2 Ppil2 Copa Decr2
Eri1 Clybl Lmf1 Zfp580 Pla2g4c Endov Unkl Ajm1 Pnpla7 Mks1 Cct8 Asl Fahd2a 1700066M21Rik Dnajb12 Rabggta Tmem53 Arf5 Fiz1 Numa1 Tmub2 Alkbh3 Slc26a10 Klc4 Xpot
Rabl6 Cpsf2 Actr2 Nufip2 Wdr13 Mrpl2 Anapc2 Mtfr1l Map2k7 Ldhd Ssh3 U2af1l4 Pced1b Dnase1l1 Tom1l2 Stt3a Sec23b Prpf6 Rab11b Hint2 Csdc2 Xab2 Kdelr2 Suv39h1 H13
Fndc3b Cdk9 Prrg1 Hmgcl Cyb5b Tspoap1 Fkrp Rpp21 Dcaf11 Coro6 Qki 4931414P19Rik Elp6 Cyb5r1 Ppox Zfp282 Suox Lynx1 Hif1a Tkfc Cops7a Eif4e Mrpl10 Acbd4 Cwf19l1
Dnajc3 Pde6b Zfp446 L3mbtl1 Cltrn Tmem143 Zfp653 Yju2 Zswim5 Arfgap2 Adcy5 Tsc2 Rab10 Adhfe1 Dcaf8 Iqcn Dcaf15 Xrcc1 Hsph1 Ulk1 Tram1 Taf6l Tmem80 Arf4 Sec24d
Usp19 Fbxw4 Izumo4 Elac2 Slc35h1 Pick1 Acads Hdac2 Enkd1 Prr22 Rogdi Abr Cacfd1 Tcap Etfb Dnajc30 Ccdc71 Cdipt Tfg Ndufv1 Mroh7 Ifnar1 Abhd5 AI837181 Dnajb11
Pdia6 Cyb5d2 Pmf1 Ing5 Zfp865 Araf Nfyc Rad23b Ckap4 Cactin Mief2 Sap30bp Abcd1 Naa50 Pex11g Nfkbil1 Fbrsl1 Fbxl12 Kpna2 Zfp512b Cldnd2 Rcc1l Arcn1 Ccdc106 Vps39
Mtmr14 Brd9 Mepce Hsd17b8 Yes1 Etfbl Nudt16l1 Coq8a Erp44 Phyhd1 Twf1 Ogfod3 Pjvk Zer1 Rnf208 Fn3krp Fam3c Swsap1 Hirip3 Ppp1r3f Orai3 Ldb1 Azin1 Trpt1 Txnrd2
Rab40b Dtx3 Zfpl1 Npepl1 Hacl2 Ctdsp1 Amdhd2 Amd1 Dhx35 Hspd1 Spcs2 Actr1b Nrbp2 Skor1 Ccdc47 Mlst8 Irf2bp1 Dgcr2 Tmed7 Mrpl54 Nrl Ogfod1 Ap5s1 Frs3 Fbxl9
Gnptg Arhgap33 Tmem18 Gstz1 Gpank1 Ccer2 Gpatch3 Tmem8b Upk3b Ptp4a2 Amd2 Scap Spsb3 Fhip1b Casp9 Bcl7b Slc25a11 Dusp28 Ess2 Tmed10 Ssr1 Epn1 Cuedc1 Mlycd Lman1
Hsp90b1 Pex16 Urod Lyrm9 Paox Igsf8 Chmp6 Zfp414 Trmo Ywhaz Mfap3 Canx Prmt7 Dr1 Rab27a

Transcription factor: Zfp784 (zinc finger protein 784)
